MYB56 (AT5G17800)
Arabidopsis thaliana, AGRIS AtRegNet

Confirmed direct targets, PMID 25533953 (3):
AT4G28370, C4H, GLP10
